# Increased susceptibility to spontaneous sister chromatid exchange

Organism: Homo sapiens
Source: Human Phenotype Ontology gene annotations

An increase in the number of spontaneous sister chromatid exchanges observed in cell culture of lymphocytes or other cells.

Genes with this phenotype in their diseases (1):
- TOP3A (DNA topoisomerase III alpha): microcephaly, growth restriction, and increased sister chromatid exchange 2 (OMIM:618097, 7/7)

Identifier: HP:0010998
Parent terms: is a Abnormality of chromosome stability
